Organism: Homo sapiens
Source: ChEA3 tissue library, osteoblast
Content: genes co-expressed with the factor in samples of this tissue

Co-expressed genes (300):
NIBAN3, MROH7, GAB2, SH2D3A, MEFV, MTURN, SCIMP, ATXN3, CFAP92, POU2AF1, MOGAT3, GLIPR1L2, AP005901.1, XKR4, IKZF3, SLC9A4, SAG, HAMP, SLC27A5, YWHAQP5, PRSS27, KLHL6, MACC1, LRTOMT, RP11-153M7.3,
LAIR1, ADIPOQ, SLC25A45, DNAAF1, FBXW4, MORN3, ZNF891, CDHR4, RP11-10O17.1, HERC2P5, MYO15A, RP11-2I17.1, GSG1L, CYP4F8, NPFFR1, PCDH11Y, SFI1, PYHIN1, TMEM105, LIN28A, AC073065.3, ORC4, ARL5C, AL354828.2, SPACA6,
CEACAM22P, HP, ACKR2, RASGRP3, CCR4, LRRC69, DUX4L19, HERC2P8, CACNG8, VWA5B1, WDPCP, EPB41L4A, FAM221A, IGHVII-30-43, HNRNPA1P54, GOLGA8R, PKP4, CFAP54, PRAM1, SLC14A2, CFAP74, RP11-566K19.12, ZNF383, FCAR, C12orf60,
RP4-701O16.5, RP11-814E24.1, TSLIG3C, CABP4, PLEKHA4, ABHD12B, CTB-134H23.3, NECTIN4-AS1, VSIG1, SSTR2, KCNJ5, TCEANC2, MCF2L2, CTD-3088G3.8, PTPN7, PGPEP1, OPHN1, ZSWIM9, CYSLTR1, PALM3, CA5A, MPIG6B, STUM, NUGGC, C4orf36,
CYP4B1, TMEM182, RP11-308D16.2, TRAK2, RP11-483E23.2, EIF4E1B, SLC24A4, HBG2, ZC3H11D, TMEM266, DOCK8, FAM153A, KIR3DX1, USHBP1, HLA-V, C15orf40, GFI1B, LYPD5, IYD, USP49, PABIR3, CATSPERG, AC110926.4, ZBTB8B, MUC4,
STRC, KPNA5, REDIC1, RP11-467J12.4, BNIP3P28, ITGAL, ACBD7, SV2B, ZC3H12D, IL40, AL049794.1, ZNF554, RBM22P2, C22orf46P, ELOCP33, ANKRD62, AL353898.1, SCN2B, SLC36A2, CA11, CACNA1F, LY9, SLC35E3, MYT1L, SYTL1,
IGHVII-20-3, CIMIP5, FCRL2, H2BC26, NUDT16, GNRHR2, KIAA1328, TMPRSS3, SLC11A1, LCK, TNFRSF9, SLFN12L, BTNL9, SVOP, CTC-539A10.7, NANOG, GRAMD4P3, DCX, AGBL1, CRX, AC004824.1, AC004824.2, AP4S1, ZNF556, ADGRV1,
A2ML1, INGX, RP11-331G2.6, CNDP1, ZNF382, FAM228B, TOGARAM2, HNRNPA1P40, ATAD3C, MTND4P30, MYO3B, DPY19L2P2, RP11-169L17.3, HMGB1P39, TAF15, SIGLEC10, GDF11, SYNJ2BP, C1orf115, MIPOL1, ASB3, TCF23, REXO1L1P, KLK10, CD33,
AL645728.1, MYOZ3, CTC-281F24.3, ATP1A4, TP53INP2, ATCAY, CASP16P, RASAL1, RP11-804M7.1, ALDH1L1, GGT6, RIMS2, P2RX5-TAX1BP3, SLC5A5, GUSBP3, SPN, APOBEC3A, ASTN2, MGC2752, ZNF774, TRIM41, HMCN2, RPS6KA5, RIC3, RP11-492D6.3,
ANP32B, SLC4A5, AL691477.1, RP11-153I24.5, SRGAP3, HINT3, BCL2L2, ZAN, C2CD3, SIDT1, SPP2, OLA1P3, NOS1, TMEM212, ZNF26, SACK1F, IL12RB1, NLRC3, NDUFV3, RP11-231P20.2, FAM241A, LRMDA, SLC16A10, CFAP251, NOPCHAP1,
CDC42BPG, PIGR, NSRP1, SAMD4A, TRPM8, HTR3E, ZNF835, BNIP3P37, ELAVL4, MUC5B, OPRD1, CFAP97D1, SIRT5, CD22, UPB1, RASEF, HLA-DQA1, HAP1, SFTPB, FAM74A4, SPATA21, NWD1, PRSS40A, MDS2, RNFT2,
KLRD1, STAP2, MYLK3, KIF1C, KLB, ZIK1P1, PCBD2, DNAH3, RPL21P122, GPR82, ZKSCAN3, CFAP107, CH17-184J24.1, RP5-1000K24.2, RP11-307A17.2, VAV1, SLC4A1, AC156455.2, MGAT4C, FGD2, AP006285.1, AP006285.2, GRIN2B, CUX2, METTL8

Transcription factor: ZNF665 (zinc finger protein 665)
